# Pyloric cell, Pylorus, Intestinal cancer

Organism: Mus musculus
Source: CellMarker 2.0
Tissue: Pylorus
Condition: Intestinal cancer

Marker genes (4):
- A4gnt (alpha-1,4-N-acetylglucosaminyltransferase): experiment (PMID 32025032)
- Aqp5 (aquaporin 5): experiment (PMID 32025032)
- Mif (macrophage migration inhibitory factor (glycosylation-inhibiting factor)): reported as GIF; experiment (PMID 32025032)
- Muc6 (mucin 6, gastric): experiment (PMID 32025032)

Papers: AQP5 enriches for stem cells and cancer origins in the distal stomach. Nature 2020 (PMID 32025032)
